Organism: Sus scrofa
Source: Gene Ontology annotations
Aspect: cellular component
Evidence codes: IEA electronic annotation

Genes annotated directly (2):
- ITGA3: part of, IEA
- ITGB1: part of, IEA

GO term: integrin alpha3-beta1 complex
An integrin complex that comprises one alpha3 subunit and one beta1 subunit.
Identifier: GO:0034667
Synonyms: alpha3-beta1 integrin complex; VLA-3 complex
Parent terms: is a integrin complex
